Organism: Saccharomyces cerevisiae
Source: YeastEnrichr library GO Cellular Component 2018
Set type: genes annotated to a Gene Ontology cellular component

Genes (58):
AGE2, APS2, BCH1, BCH2, BET1, BSC6, BUD7, CHS6, CPD1, EMP24, EMP46, EMP47, ERP1, ERP2, ERP3, ERP4, ERP5, ERP6, ERV14, ERV15, ERV25, ERV29, ERV41, ERV46, GAP1,
GAS1, GLO3, GOT1, GYP6, LAA1, LAA2, LDB19, LFT1, MTC1, NEO1, RBD2, RER1, RET2, SCY1, SEC26, SGM1, SLA2, SLY1, SVP26, TCA17, TMN3, TVP15, TVP18, UBX3, UIP5,
YHL017W, YIF1, YIP1, YIP3, YMD8, YND1, YOL107W, YOS1

Gene list: coated vesicle (GO:0030135)
